Disease: Diamond-Blackfan anemia 1
Species: Homo sapiens
Database: Alliance of Genome Resources disease annotations
Description: A Diamond-Blackfan anemia that has material basis in heterozygous mutation in the RPS19 gene on chromosome 19q13.2.
Identifier: DOID:0111895
Synonyms: DBA1; RPS19-related Diamond-Blackfan anemia
Parent terms: is a autosomal dominant disease; is a Diamond-Blackfan anemia
Evidence codes: IAGP association of genotype and phenotype

Associated genes (1):
- RPS19 (ribosomal protein S19): implicated, IAGP
